GO term: activin receptor activity, type I
Species: Xenopus tropicalis
Database: Gene Ontology annotations
Description: Combining with activin-bound type II activin receptor to initiate a change in cell activity; upon binding, acts as a downstream transducer of activin signals.
Identifier: GO:0016361
Synonyms: type I activin receptor activity
Parent terms: is a activin receptor activity
Aspect: molecular function
Evidence codes: IBA biological aspect of ancestor

Genes annotated directly: enables, IBA (5):
- acvr1b (activin A receptor type 1B)
- acvr1c (activin A receptor type 1C)
- tgfbr1 (transforming growth factor beta receptor I)
- tgfbr2 (transforming growth factor beta receptor 2)
- tgfbr2l (transforming growth factor, beta receptor 2 like)
